Compound: MRS 1523
Species: Homo sapiens
Database: Probes & Drugs

Targets (17):
- ADORA1 (adenosine A1 receptor): antagonist; biochemical pActivity 5.0
- ADORA2A (adenosine A2a receptor): antagonist; biochemical pActivity 5.44
- ADORA2B (adenosine A2b receptor): antagonist; biochemical pActivity 5.0
- ADORA3 (adenosine A3 receptor): antagonist; biochemical pActivity 7.7; cellular pActivity 7.54
- BLM (BLM RecQ like helicase): biochemical pActivity 4.8
- CHRM1 (cholinergic receptor muscarinic 1): biochemical pActivity 7.75
- CYP1A2 (cytochrome P450 family 1 subfamily A member 2): biochemical pActivity 5.0
- CYP2C19 (cytochrome P450 family 2 subfamily C member 19): biochemical pActivity 4.4
- CYP2C9 (cytochrome P450 family 2 subfamily C member 9): biochemical pActivity 5.1
- CYP3A4 (cytochrome P450 family 3 subfamily A member 4): biochemical pActivity 5.0
- GMNN (geminin DNA replication inhibitor): biochemical pActivity 4.65
- LEF: biochemical pActivity 5.0
- NFKB1 (nuclear factor kappa B subunit 1): biochemical pActivity 7.5
- NPSR1 (neuropeptide S receptor 1): biochemical pActivity 4.9
- PMP22 (peripheral myelin protein 22): biochemical pActivity 4.12
- TMIGD3 (transmembrane and immunoglobulin domain containing 3): cellular pActivity 7.72
- TSHR (thyroid stimulating hormone receptor): biochemical pActivity 4.5
